MGI Mammalian Phenotype 2017
Organism: Mus musculus
Source: Enrichr
Each entry lists genes associated with a phenotype.

MP:0008297 retention of the adrenal gland x-zone: Kiss1, Nr5a1, Cpap, Kiss1r
MP:0008299 adrenal cortical hyperplasia: Ntrk2, Ret, Mc2r, Lhx3, Scg5, Drd2
MP:0008307 short scala media: Vangl2, Lmx1a, Nr2f1, Sobp
MP:0008317 abnormal paravertebral ganglion morphology: Erbb2, Erbb3, Dll3
MP:0008320 absent adenohypophysis: Nog, Lhx3, Fgf10
MP:0008325 abnormal gonadotroph morphology: Anxa1, Prl, Otx2
MP:0008327 abnormal corticotroph morphology: Anxa1, Dmd, Sytl4
MP:0008330 absent somatotrophs: Prop1, Pou1f1, Lhx3, Insm1
MP:0008333 absent lactotrophs: Pou1f1, Lhx3, Cacna2d2, CSHL1
MP:0008337 increased thyrotroph cell number: Thrb, Pax8, Fshr, Drd2, Tshr
MP:0008338 decreased thyrotroph cell number: Prop1, Smpd3, Pou1f1, Pitx1, Pitx2
MP:0008343 abnormal gamma-delta T cell morphology: Lta, Tnf, Relb, Nfkb2
MP:0008348 absent gamma-delta T cells: Trgj2, Tcrd, Tcrb
MP:0008349 abnormal gamma-delta intraepithelial T cell morphology: Cd8b1, Cd8a, Ccr9
MP:0008351 decreased gamma-delta intraepithelial T cell number: Ccl25, Ptprc, Abcb1b, Ccr9, Ikzf1
MP:0008356 abnormal gamma-delta T cell differentiation: Trgc1, Jag2, Tcrd, Cd247, Rag2, Lat, Il7r
MP:0008365 adenohypophysis hypoplasia: Prop1, Egr1, Pou1f1, Lhx3, Cdk4, Slc6a3, Pitx2
MP:0008380 abnormal gonial bone morphology: Ednra, Foxc2, Dlx5, Dlx6, Fgfr1, Hmx1
MP:0008381 absent gonial bone: Ednra, Prrx1, Fgfr1, Nkx3-2
MP:0008382 gonial bone hypoplasia: Hand2, Fgfr1, Tshz1, Nkx3-2
MP:0008387 hypochromic anemia: Trf, Atp4a, Il10, Traf6, Exoc6, Ank1, Hbb-b1
MP:0008390 abnormal primordial germ cell proliferation: Brip1, Fancl, Kitl, Kit, Ddx4, Eif2s2, Larp7, Pin1
MP:0008391 abnormal primordial germ cell morphology: Ctdnep1, Kitl, Kit, Ldb1, Prdm14, Mad2l2
MP:0008393 absent primordial germ cells: Kitl, Smad1, Bmp8b, Prdm1, Mad2l2
MP:0008399 abnormal alpha-beta intraepithelial T cell morphology: Lck, Tnf, Cd247, Ccr6
MP:0008401 abnormal CD8 positive, alpha-beta intraepithelial T cell morphology: Ighm, Abcb1b, Rorc, Ccr6
MP:0008404 increased cellular sensitivity to methylmethanesulfonate: Fen1, Atmin, Chd2, Smc1a, Atr
MP:0008418 abnormal cutaneous elastic fiber morphology: Efemp1, Ctsa, Scd1, Efemp2, Lox
MP:0008431 abnormal short term spatial reference memory: Brinp1, Reln, Camk2a, Lrrc7, Cyp19a1
MP:0008440 abnormal subplate morphology: Zbtb18, Dab1, Dmrta2, Mapk8ip3
MP:0008441 thin cortical plate: Arx, Xrcc2, Pax6, Cdk5r1, Mapk8ip3, Pcnt, Mcph1
MP:0008449 abnormal retinal cone cell outer segment morphology: Gucy2d, Sema4a, Mef2d, Slc24a1, Cngb3, Prkcq, Prom1
MP:0008453 decreased retinal rod cell number: Atoh7, Mef2d, Fos, Prph2
MP:0008454 absent retinal rod cells: Rd3, Nrl, Mitf, Prph2
MP:0008457 abnormal cortical intermediate zone morphology: Hspa5, Wdfy3, Eml1, Mcph1
MP:0008461 left atrial isomerism: Dnah5, Lefty2, Lefty1, Invs
MP:0008462 abnormal medium spiny neuron morphology: Slitrk5, Clock, Shank3
MP:0008463 abnormal peripheral lymph node morphology: Cbfb, Ctnnb1, Tcirg1, Peli1, Dck, Ikzf1, Nfkb2
MP:0008464 absent peripheral lymph nodes: Ltbr, Ctnnb1, Tnfsf11, Ltb, Tnf
MP:0008465 absent mesenteric lymph nodes: Il7, Ltbr, Tnfsf11, Ltb, Lta, Tnf, Tox, Nfkb2
